Organism: Homo sapiens
Source: ChEA3 tissue library, urinary
Content: genes co-expressed with the factor in samples of this tissue

Co-expressed genes (300):
KLHDC4, CRCP, C19orf47, CCDC120, MIER2, PUS1, KCNJ14, WDR55, SLC35E1, PROSER3, SPIRE2, FBXL18, AP5S1, RUNDC1, LA16C-431H6.6, RDH13, AOC2, NPLOC4, PLPP2, PTCD1, UMPS, PANO1, APBA3, CCDC163, OPA3,
MED22, IBA57, DBF4B, SH2D3A, DAZAP1, PDCD6IPP2, COX6B2, C19orf25, TONSL, EPHA10, BCAS4, PEDS1, MSS51, AC074019.2, OR1AB1P, ABC7-42404400C24.1, PSPN, KIF18B, WDR90, IRGQ, FGF22, TSLIG3C, GPN2, STKLD1, NOM1,
ASB16, SCAMP4, SAMD4B, CYB561A3, ATAD3B, NUDT19, NBR2, DUSP28, IZUMO1, SPATA21, RP11-444E17.6, FEM1A, TLCD2, CACNA1A, TSPAN10, HSH2D, TRIM41, ZDHHC24, TCEANC, ANKLE2, SLC35H1, KLHL26, MORN3, HCAR1, PSMG4,
INTS11, TNFRSF9, TMPRSS9, TTLL10, CHST12, MTG2, TRIM73, GFI1B, ZNF716, RP5-859M6.1, AL353898.1, SWSAP1, MDS2, TMEM120B, CTD-2547L16.3, LAT2, ASB6, ORAI2, MS4A4E, RP11-266I3.1, TMEM217, FAAP24, FAM131A, CABP4, CYP3A43,
WDR97, SLFNL1, FCF1, BLOC1S3, EMC3-AS1, PBOV1, MOCS3, DZANK1, TBX6, AP1M1, SNIP1, COG8, GATD1, CATSPERD, EPN1, ZNF584, PSMD9, NOL9, RP13-198D9.4, ZNF766, FLCN, AMD1P4, TBXA2R, METTL2B, RP11-286N22.8,
INPP5E, C20orf144, DCAF4L1, ABCB9, FUT1, CNBD2, OTP, HAUS8, FLT3LG, RPAP1, LINC02210, ZSCAN25, ZNF90P3, DNAAF8, APC2, NRDE2, HINFP, TP53TG5, RILPL1, HIF1AN, PANK2, LBHD1, TBC1D10B, WHAMM, SEMA4F,
AACS, NFKBIB, GRIN2C, RP11-570L14.1, RP11-333E13.4, TAF8, OR8S1, ZNF70, DDX51, AC111200.2, HEMK1, ZNF382, GNB1L, MILR1, ANKRD54, FAM227A, FBXO43, IDO2, EXOSC6, DNAH2, ZNF557, TRIM72, HMGB1P8, PGS1, RP11-229P13.2,
ING5, ZNF530, P2RX5-TAX1BP3, CBFA2T2, RP11-849F2.7, SMYD4, CEP19, C15orf40, UNKL, ZBTB25, AC006014.8, SANBR, PLCXD1, TMPRSS7, CA5A, HMGB1P39, CRX, TRUB2, PLA2G2C, ST3GAL2, ZNF483, TSLIG1, KLHL35, KRT8P29, PIF1,
AP006285.1, AP006285.2, LRRC8E, NTAN1, PEX26, ZNF445, AC068044.1, GMEB1, ZNF419, DAPK2, SLC36A3, ZNF7, SPRED3, BPIFB5P, DFFB, HSPB9, FUT2BP, GABPB2, FBXO27, STMND1, CENPL, RP11-347C12.3, VTI1A, PIP5KL1, GNG4,
DMBX1, ZNF713, TMC1, ZNF786, CYRIB, RP11-1016B18.1, MRPL42, ARHGAP42P5, ELMOD3, ART3, XXBAC-BCX105G6.12, IL40, LY6G5B, VHLL, SSU72, SPRYD4, PLD6, RP4-800G7.2, RPP14, AC009967.3, FCAR, LY6G5C, HSCB, IZUMO2, WDR31,
GMPPB, MPIG6B, NUMBL, AC010287.1, FLJ42102, RP11-34P1.1, SPATA31C1, UQCRHL, TRAPPC5, AL360294.1, ZNF383, RP13-130D24.1, ZBTB3, C9orf85, C1orf167, POM121L7P, PRAM1, RTBDN, TBC1D27P, RP11-606M12.1, TYW5, RP11-77H9.1, SLC35E3, CTD-2192J16.17, RAD51C,
ZBTB8A, NPAP1P3, ZNF169, SPC24, GCNA, AC110926.4, GPR12, GEMIN6, NME6, VTI1BP4, HEATR9, SCAND2P, ADGRD2, FCRL2, IAPP, RP11-9E13.4, CIAO3, NT5DC3, RBM23, CA6, DMBT1L1, RPS6P20, AC073551.1, SNRPD1, ISG20L2

Transcription factor: ZNF707 (zinc finger protein 707)
